Organism: Mus musculus
Source: RegNetwork

Targets (127):
4921509C19Rik, Acsl6, Adam11, Adissp, Agpat1, Arhgap26, Arhgef11, Atg9a, Atp1a3, Baz1a, Baz2b, BC017612, Braf, Calb2, Ccl4, Cdsn, Cep57l1, Cish, Cmip, Cnih1, Coq10a, Cox6a1, Crtap, Csnk1d, Cttnbp2nl,
Dad1, Dnah8, Dnajc22, Dpy19l3, Eif4a1, Elk1, Entr1, Esyt1, Exoc4, Fgd5, Galt, Gm128, Gpr162, Grik5, H2-Ob, Has1, Inpp4a, Irf9, Isoc1, Itga6, Jade2, Kcnip3, Kdm3b, Klhl31, Krt5,
Laptm5, Lhx6, Lmtk3, Lypd3, Map4k4, Mmp11, Mmp16, Msantd3, Mtdh, Mtx1, Myo1b, Nectin2, Nfatc3, Npas3, Nsd3, Nsfl1c, Nxf1, Oat, Otud7a, Pcgf5, Phaf1, Phf2, Phlpp2, Pigt, Plaur,
Plb1, Pold3, Popdc2, Porcn, Ppp2cb, Prkd1, Psg18, Psg23, Pts, R3hdm2, Rab5if, Rab8b, Rcc2, Rem2, Rgs3, Sco1, Sdk1, Sema6a, Setd2, Skp2, Slc12a4, Slc25a28, Slc30a9, Slc38a4, Snai1,
Spred2, Ssbp2, Stx5a, Svop, Tacc2, Tada3, Taf12, Taf1c, Tbkbp1, Tcp11l2, Tet3, Tfap2b, Thrsp, Tle3, Tmco5a, Tmtc1, Tnrc6b, Triqk, Ttc13, Tubgcp6, Ubap2l, Vamp1, Wdfy3, Wdr73, Wnk4,
Zc3h13, Zfp523

Regulator: mmu-miR-139-3p
